# blood circulation

Organism: Homo sapiens
Source: Harmonizome dataset GO Biological Process Annotations 2025
Set type: biological process
Association: gene-biological process associations from curated gene annotations
Measurement: association by literature curation

The flow of blood through the body of an animal, enabling the transport of nutrients to the tissues and the removal of waste products. (Gene Ontology, GO_0008015)

Genes (49):
XCL2, SGCZ, SGCD, LPA, SGCG, C3AR1, PLN, TNNI3, SERPING1, STAT1, NPPB, CYB5R3, ACVRL1, NANOS3, EPX, ROCK1, ADCY6, TBC1D8, MYL2, GCLC, BDKRB2, ACE, CXCL10, MYL7, OLR1,
ACTC1, MYOF, ADORA2A, GPX1, RANGRF, F5, HCN4, ROCK2, CXCL12, HTR7, ACE2, SCPEP1, SOD1, AVPR1A, AGTR1, ERLN, NPR1, GUCY1B1, GCLM, GUCY1A1, EDN3, TRDN, ITGB1BP1, UTS2R

Link: http://amigo.geneontology.org/amigo/term/GO:0008015
